Phenotype: normal cytosolic half-mer polysome level
Species: Schizosaccharomyces pombe
Database: PomBase single-locus phenotype annotations
Description: A physical cellular phenotype observed in the vegetative growth phase of the life cycle in which cells contain a normal (i.e. indistinguishable from wild type) number of half-mer polysomes in the cytosol. A half-mer polysome is a complex consisting of an mRNA bound to a single small ribosomal subunit, followed by one or more complete bound ribosomes.
Identifier: FYPO:0006237
Synonyms: cytosolic half-mer polysomes present at normal level; normal cytosolic half-mer polysome level during vegetative growth; normal cytosolic halfmer polysome level
Parent terms: is a normal level of macromolecular complex

Genes whose perturbation gives this phenotype (2):
- srk1 (MAPK-activated protein kinase Srk1): srk1delta (deletion, Other) PMID:18065650
- cmk2 (MAPK-activated protein kinase Cmk2): cmk2delta (deletion, Other) PMID:18065650
